Organism: Homo sapiens
Source: Enrichr library DisGeNET
Set type: genes associated with a disease
Resource: https://www.disgenet.org

Genes (23):
- BRAF (B-Raf proto-oncogene, serine/threonine kinase)
- C18orf54 (chromosome 18 open reading frame 54)
- CDKN2A (cyclin dependent kinase inhibitor 2A)
- CYP2B6 (cytochrome P450 family 2 subfamily B member 6)
- DNAI7 (dynein axonemal intermediate chain 7)
- F2R (coagulation factor II thrombin receptor)
- F2RL1 (F2R like trypsin receptor 1)
- F2RL3 (F2R like thrombin or trypsin receptor 3)
- KRAS (KRas proto-oncogene, GTPase)
- MET (MET proto-oncogene, receptor tyrosine kinase)
- MGMT (O-6-methylguanine-DNA methyltransferase)
- MRPL41 (mitochondrial ribosomal protein L41)
- NR1I2 (nuclear receptor subfamily 1 group I member 2)
- PAWR (pro-apoptotic WT1 regulator)
- POLM (DNA polymerase mu)
- PPIG (peptidylprolyl isomerase G)
- PWAR1 (Prader Willi/Angelman region RNA 1)
- PWAR4 (Prader Willi/Angelman region RNA 4)
- RUNX3 (RUNX family transcription factor 3)
- SLC52A1 (solute carrier family 52 member 1)
- SLC52A2 (solute carrier family 52 member 2)
- TP53I3 (tumor protein p53 inducible protein 3)
- UPP1 (uridine phosphorylase 1)

Gene list: Adenoma of lung
